Factor: NEUROD1 (neuronal differentiation 1)
Organism: Homo sapiens
Source: GTRD 20.06 (part 8 of 8)
Method: at least one ChIP-seq meta-cluster of the factor in the promoter, -1000 to +100 bp from the transcription start site

Bound genes, continued:
AP001412.1, CCDC157, RNU6-1309P, ALG11, LYPLA1, MYH7B, SCG3, OPLAH, WDFY3, ECEL1, EPC1, AC009996.1, MIR634, TDRG1, TEX46, VPS36, LRSAM1, ENSG00000258776, ENSG00000278973, AC100793.2, FZD6, POPDC1, CRTC1, GPX8, HIPK2,
ENSG00000232121, ARHGAP26, RPS6, ATG101, MARCHF7, AC009139.1, ENSG00000226386, ATP6V0B, RNY4P7, CDK5RAP1, CISTR, AL080276.2, ENSG00000270982, VPS72, AC006296.1, KLF1, AC084365.1, SSRP1, TMEM132B, RGS10, ENSG00000236375, AL359091.5, ENSG00000234323, LRRIQ1, RN7SKP66,
PCAT4, ENSG00000269153, MARCHF10-AS1, SNCAIP-AS2, AL358075.1, ITK, MED25, HOMER3, BMF, SPIRE2, GYG1, PLEKHM2, ENSG00000248222, MAPK1, STAMBPL1, ENSG00000116957, TMEM256, C7orf33, AC099554.1, TKT, NFE2, AC090607.5, CDH13-AS2, KIF3A, ANO6,
SEC22B, HMGN3, XPO1, CDK2AP1, AP001172.2, ENSG00000245970, FAM50B, AC004775.1, AP001029.1, SAMHD1, DYNC1H1, AP001267.1, GPAA1, SEPTIN10, ENSG00000203497, ENSG00000275981, MMD2, JMJD4, CHTOP, CFDP1, ENSG00000224128, L1CAM, MTMR9, ATP8B1-AS1, EME2,
DNAL4, H4C11, ENSG00000233975, AC026471.5, RTL8C, CYB5R4, ENSG00000244036, SLC25A37, ENSG00000225387, ENSG00000227540, FZD1, EGOT, TRBV5-5, SELENBP1, MARCKSL1, USP12, MRPS14, ENSG00000251203, OCIAD2, CHCHD2, AJUBA, TTYH1, TNFAIP3, ZNF132, ENSG00000283663,
CDK20, LINC00339, AC009133.4, BNC1, LRRCC1, MIR4729, GCNT1, AC008429.3, CHI3L2, LAMB1, RPL3, FAM3C, ENSG00000254333, NYAP1, TPTEP1, AC107375.1, MAP2K4, PYROXD1, SPEN, ENSG00000260271, AC009283.1, C9orf78, BHLHE22, SAMD15, LOXL2-AS1,
KCNIP2, AC137630.3, TRAM1L1, RPL32P3, ENSG00000258665, FIBP, GDI1, EFS, THAP6, MYBBP1A, C8orf58, DTX4, NDUFA11, APCDD1, PRPS2, HDLBP, TSKU, ANK1, KAT14, SPATA33, CXXC1P1, STKLD1, LOC124900364, ZNF830, ARHGAP5,
NUF2, LSM4, ZNF687-AS1, ENSG00000228810, TRUB1, ENSG00000278822, AC026202.3, TWIST1, AC021534.1, C12orf57, MDM4, ENSG00000279617, CORT, LYSMD3, AC009511.1, PRKACB, RFC2, FLYWCH2, AP000997.3, AC026471.1, ENSG00000234142, PTPRH, MT2A, TMCC1, AC005920.2,
AL391645.1, CSE1L, ENSG00000250900, LOC124900366, FOCAD-AS1, LINC00347, TTC27, DPH6, AC025423.4, USHBP1, CMTM8, MIR5091, WARS2, PRRT3, PTCD1, AC010504.1, ENSG00000271938, MSRB1, ENSG00000277986, FANCM, RGMA, ANG, AL161729.4, H2BC4, ACTN1-DT,
HAMP, BTBD7, MAB21L1, ZNF576, PEA15, AC092634.4, AC012485.1, TLE2, INSR, FMC1-LUC7L2, RABL3, HAUS2, CEP68, GTF2IRD1, NDUFS2, ATPSCKMT, XIST, AC006213.2, CYYR1-AS1, EN2-DT, UHRF2, TULP3, RTEL1-TNFRSF6B, DQX1, MIR3199-2,
AL160290.1, TRG-AS1, FRMPD2, CX3CL1, ENSG00000260103, SOS1, FADS1, LRIG3-DT, POM121C, COL27A1, SPSB4, AC008406.1, MRPS10, AC142472.1, MAP3K7CL, MKI67, PIGL, NT5DC3, SOX5, TBR1, GLI1, ENSG00000230570, AKAP1-DT, LRCH1, SIAH2,
CNTN4-AS2, MIR3650, C18orf54, PGAP1, RIPOR3, SNORD5, ABCF1, ENSG00000236514, PWWP2B, AQP6, CBX2, CD55, SLC7A2, CPT1A, ATP6AP1-DT, ENSG00000177337, ENSG00000237363, AC114803.1, OCLN, PPM1E, SLC35D1, SLC29A3, ZC2HC1B, RRN3P1, PPP6R2,
UBA1, AL158817.1, PANX2, CSTF3-DT, ENSG00000253234, LOC105371240, GPC2, VHL, RBM26, DPY19L2, MRPS2, ABHD15, ENSG00000251131, ATP6V1G1P5, ZNF564, RNU6-526P, VPS35L, MAP3K11, FBXO39, MSMP, CARD10, SETBP1, MIR6832, POPDC3, ENSG00000262879,
AC005841.1, ENSG00000237499, SLC5A2, CFAP119, ENSG00000225078, CPSF4L, TCHP, PRSS56, ETFRF1, ENSG00000238221, MRPL54, RTN4, CNGB3, ENSG00000229715, EIF3D, MIR101-1, ANKRD65, MIR142HG, MIR99B, FAM110A, AKT2, LOC105370791, PTTG1IP, HIF1A, ENSG00000122043,
ENSG00000250488, ZNF737, SBF2-AS1, GABRQ, ENSG00000254331, ENSG00000231441, ZNF485, ZNF350, KATNAL1, PPM1A, AL355482.1, PUDP, CMIP, HOXB7, ENSG00000261886, ENSG00000245526, HOGA1, ENSG00000273252, VPS33A, PLCXD2, MUTYH, MMP10, ZNF880, OTOP3, RN7SL127P,
SEC14L2, GOLGA4-AS1, LITATS1, DHRS4L2, ENSG00000269954, HCG20, TMEM131L, ENSG00000233203, GAL, AC008438.2, CCAT2, ENSG00000167774, UPK3B, TEP1, SYT8, LIX1L-AS1, LOC124901405, SYN1, SIDT2, BROX, PANK4, LINC00863, MECR, ENSG00000253320, POLG2,
LINC00656, FGFR2, MTF1, SLC25A27, ABLIM2, HPSE, POGZ, LINC01585, TRMT1L, LOC107985792, NUDCD3, ENSG00000260081, AC092687.2, TUBA3FP, MIR4733, METTL5, ENSG00000257489, ENSG00000224614, GCH1, RNU6ATAC12P, MORN3, ZMYM1, GABRR3, ENSG00000267658, ENSG00000196605,
KCND1, GLS2, TRIM24, RBM45, NEPRO-AS1, POU6F1, HECW2, NDUFA2, MARCHF9, JPT2, CCDC138, TNFRSF19, ENSG00000280916, PTPRD-AS1, ENSG00000235237, LINC02395, MAX-AS1, ZBTB11-AS1, ENSG00000228293, AC020765.2, ACBD7, TMEM97, CROCCP2, PIN4, NRAV,
SLC33A1, CHRNA9, CCDC17, GP6, LINC00410, OSBPL1A, AC104116.1, ENSG00000273345, KIN, TSPO, SC5D, VDAC3, ENSG00000260209, IPO9-AS1, ANKRD10, ASAP1, ZBTB5, DNAJC12, PCSK9, JUND, ENSG00000231468, LINC01563, LOC100287808, RNF167, AL023803.3,
ENSG00000216519, MIR6767, TRAJ39, IFT27, AC008622.2, ENSG00000262434, LINC00445, ZNF691-DT, ANK2, RPGRIP1L, TAF11, SNORA21B, LINC00709, ENSG00000230914, BMS1, H2AC16, PPARGC1A, TLCD2, TUFT1, CBLL1, DUSP13B, EEFSEC, PRDM16, ENSG00000234460, PXK,
AC114401.1, FANCD2, SLC25A14, CHRNA10, TNFSF9, AC013546.1, AC112220.2, ANKMY2, ENSG00000233098, DNAJC27, AOC1, ENSG00000251396, XKR5, NUDT16, AMFR, AL033528.2, ENSG00000279354, AL162258.2, RNVU1-22, TADA3, DIS3L-AS1, GMDS, RAB2A, MAGI2, DPYD,
AC010761.2, AL929472.3, ARFGEF1-DT, C10orf88B, TMEM105, SEH1L, RPH3AL-AS1, FAM174A-DT, ZNF615, AC011495.3, DDIT4L, FASTKD2, CCER1, RETSAT, PRORP, RALGAPA1, STAG1, SFT2D2, ZNF613, ARL5A, PCDHB10, NISCH, LOC100288763, DCUN1D1, MANSC1,
CCR8, HSD11B1-AS1, AL139099.4, AC027801.1, RNU2-63P, TNFAIP8, LY6E, ENSG00000273571, ZFAND3-DT, AC009686.2, SCAF1, RELL1, ADGRE3, SUGCT, ATAD3B, ENSG00000242262, HMGCR, RPS3AP12, STON1-GTF2A1L, LMNTD1, CAV3, ADGRD1, MBD3, MSANTD3, ENSG00000271855,
SPNS1, AC008764.6, AC125603.3, POLR1C, MDH1, AC012615.2, THEM4, SH3BP5-AS1, PALS1, ZNF253, SLC24A1, DGCR2, ENSG00000276302, TSHZ3, ERCC4, PPP1R14B-AS1, IFI30, ATP10A, TCEA1, MPV17, UNC50, ENSG00000260778, KRTAP4-8, LYPD6, TOMM22,
AL391095.3, ESM1, PHF7, USP46, RPTOR, RASGEF1A, MRPL49, AL049840.5, LINC01708, MAP1LC3B2, ATP6V1B2, CGRRF1, TTN, DDX39B, AL513185.1, TUBB4B, ZHX1, PAXIP1-DT, ISY1-RAB43, AC010326.3, MLX, NUPR1, DBNDD1, TTC13, LTBP4,
MED23, SNX33, NDST4, TBP, AMER2, DHRS4L1, PTPMT1, RCN1, GTSE1-DT, MTMR3, GABARAPL2, LINC03009, BTBD3-AS1, IFIH1, AP001178.1, PNKD, MAP1B, ATP8B3, RAD51D, SLC25A19, ATF6, ZNF283, TARBP2, SNORA74, METTL15,
NAA30, RN7SKP299, TMEM30CP, AC087885.1, RNU6-1160P, SGO2, AC006974.2, DYSF, CSNK1D, JTB-DT, TMEM184C, TYW2, AC020910.5, ENSG00000267319, KRI1, ENSG00000227398, ATAD2B, TMEM52, EVI5, CRNKL1, ENSG00000235159, PLK4, MEG3, ENSG00000249519, LOC105372558,
ZSWIM7, LMNTD2, ACTL11P, ENSG00000270494, SNORD42B, HEY2, LNCOC1, POLR2D, ENSG00000228350, NFASC, HEXA, SDF2L1, ENSG00000232909, THUMPD3-AS1, CD101, MIDEAS-AS1, PSMB4, LIG4, NEUROD1, ZBTB2, ZCCHC2, LOC124904242, ZBTB43, CDK5R1, IMPG1,
ENSG00000280357, FAM86DP, CIPC, ENSG00000268997, ST6GALNAC4P1, EIF4EBP3, ENSG00000246889, AC010976.1, COLQ, GSTA4, PRIMPOL, PALB2, CREB5, RNA5SP96, AC245014.3, TRMT44, COPA, ZNF396, SOX7, VMP1, GPATCH4, GOLT1B, RN7SKP297, AC103703.1, AC080013.5,
LIPH, ATXN1L, TTC12, CENPE, RNF215, LINC02723, MRPL57, HERC1, TAF1, LGALS1, SEC11A, COMMD4, MIXL1, RING1, HRC, VPS54, FAF2, SAP130, GAD1, FPGT, LINC00652, LINC02412, ENSG00000182257, TRAJ18, GLS,
SNIP1, MIR106B, CACNA1D, DDX10, TBCEL, MED30, MEA1, ACSL3, SMUG1-AS1, AC104794.5, MBNL1-AS1, RNVU1-2A, PCDH17, NRL, ENSG00000279550, OCEL1, RNU6-1228P, AL645941.1, PROSER2, LAMA1, C9orf43, FBXO4, CTNNA1-AS1, ADCK5, ENSG00000234678,
C3orf70, USP3, ENSG00000188850, SMIM32, TPST2, ZSWIM3, CMBL, NDUFB2-AS1, AC006504.7, NAA80, PSAT1, MTFP1, DUSP28, MAP3K3, DENND6A, PARVB, RPS3AP20, ENSG00000186854, ARHGAP29, PNMA8C, AC037487.2, USP3-AS1, AC091212.1, GRB10, MAP2K7,
ZNF780A, OXSM, SPA17, MIR4746, CLDN19, RAPGEFL1, ENSG00000263781, ENSG00000219298, MRPS16, ENSG00000260572, AL121906.1, SRPRA, ETV5, RNF32-DT, ZDHHC8, LSAMP, UBA3, PRKY, ENSG00000272692, ZNF852, AC093799.1, UNK, RPLP0, LHFPL2, ENSG00000255730,
HIST1H3B, RECQL, FOXJ2, BARD1, SPAAR, TSEN54, PDPR2P, ENSG00000215154, MIR7155, PBX1-AS1, ARL5C, ENSG00000259466, ELOCP18, SLC35A4, CCNYL2, ILRUN-AS1, FAM43A, AC011473.3, ZDHHC20P3, LOC124905258, C1orf21, GRIP1, FBXO34-AS1, ACOT8, NINJ2,
ZNF888, DOC2A, C1orf232, LINC01347, TRAJ56, NEK8, SRPX, AL358332.1, VWA5B2, RTL9, AC105275.1, LOC102724710, ENSG00000235522, ANKH, LDB1, KLF5, ADGRA2, ENSG00000228146, CDK9, BLTP2, HHIP, HGSNAT, FGF12, ENSG00000236790, ENSG00000259657,
ENSG00000279601, PLEKHA1, ENSG00000281523, AKAP17A, CHIA, TRPV2, RNASET2, TRAV13-2, CFAP157, LINC01963, TRMT13, NAGLU, SEL1L2, ELOVL2-AS1, GS1-24F4.2, PREX2, ZNF430, ZSWIM4, MAPK8IP2, AL021707.6, GNA14-AS1, RNF185, ENSG00000254692, RALGAPA1P1, DNALI1,
ENSG00000245958, ENSG00000272162, ENSG00000169084, ICA1L, TRAF4, MRPS21, CDADC1, SAPCD2, BYSL, OMA1, LINC01990, MIR212, TTC29, AL158207.2, PECAM1, GEM, ZNF688, MEIOSIN, CCN1, PCCB, EPG5, GBX2, ENSG00000261235, FHIP1A-DT, ENSG00000277764,
NPHP3-ACAD11, AC006441.3, SHB, ZNF821, AC011500.3, ENSG00000250644, NEK4, NUDT15, CYP26A1, CDC37L1-DT, ENDOG, ALDOC, ENSG00000279524, DACT3-AS1, ENSG00000279536, ZNF475, ENSG00000245281, TCEAL8, PKD1L2, ENSG00000262587, ENSG00000231471, CCDC177, PSRC1, TPM2, TRMT10C,
ENSG00000266441, INCA1, LIPT2-AS1, AGAP3, SEMA4F, CFAP44, SLC36A4, BRCA1, CELF2, AP001157.1, SNORA50C, SFRP5, GGACT, LGI1, AL162391.1, LOC124904890, RPSA, CDK17, KTN1-AS1, TXNRD1, HMGN1, ANKRD39, CNTF, AL160291.1, AC010223.1,
FIS1, LSR, PIAS2, ENSG00000280607, RN7SL607P, CC2D2B, TBXAS1, LOC112268270, RNF115, MSTO1, TMX1, TJP2, ZNF195, HDHD5-AS1, ZNG1A, GAR1, FXN, RPP38-DT, APTR, S100A15A, FAM178B, AQP10, TRPC7-AS2, IRAG1-AS1, ZNF138,
ENSG00000277444, HOXC4, DYNLRB1, KLF4, ZNF114, MYL12B, DNAH5-AS1, RPS4Y1, RRP12, DENND3-AS1, ATP6V1G3, COTL1, ENSG00000278217, CCDC183, GATA3, MEX3A, TRDMT1, TXN, SMYD4, FYN, HOXA5, ARC, BORCS7, SERP1, PANK3,
Z97198.1, CCR5AS, CUL9, GDF15, ZNF695, STXBP1, LINC02947, DDX11L5, STOX2, CALB1, AP2S1, RARS2, BUD13-DT, PIGA, NACC1, GALNT16, LSM14A, MRPS27, COQ3, SEMA4A, PCCA, TPGS2, NME3, INPP4A, AL117335.1,
TMEM101, ENSG00000140650, CNPPD1, ZNF542P, FKBP9, VAMP8, VRK1, GBP5, NAPG, MIDEAS, THBS3, Y_RNA, AC009812.1, EFCAB13, TGFBR1, RN7SL385P, MIR575, PIP4K2B, AL731577.1, IER2, VGLL4, GGA1, ENSG00000257288, AC067750.1, MCUR1,
CD59, ENSG00000261227, ENSG00000237786, ARPIN, NGRN, ENSG00000197099, FKBP11, HYKK, SNORD15A, ZDHHC13, RNPEPL1, SUMO1, MIR4455, CUL2, H2AC9P, COL5A1, LRRC27, RPL39L, QTMAN, SCARA3, UTP4, ENSG00000205794, ATG2A, ISG15, ENSG00000253102,
U95743.1, TMTC4, RAVER1, TIPE3, LINC03100, RASSF7, ALDH1B1, F2R, MIR4436A, TTLL9, LINC00327, S100A13, NAAA, NDUFAF2, TSNAX-DISC1, AP001062.3, FSTL3, LRPAP1, CCDC120, PNMA3, MDH2, SYNJ2, AC062020.1, ENSG00000249085, PEDS1-UBE2V1,
DDX47, SNORC, IL12B, PKD1, ENSG00000279382, AL512288.1, RPL35AP17, ARMH4, PHF20, ERP44, ENSG00000279329, FAM168A, THAP7-AS1, AC110769.2, TMEM217, SLC14A1, ADAM10, PGAM1, SIRT5, IKZF4, DNPEP, ENSG00000228082, PLSCR4P1, RAB3B, RIOX2,
ACCS, IGLVI-63, VEGFA, EPB41L2, GRIFIN, TMEM158, SPRING1, TRIM14, ORC2, PLCE1-AS2, MGAT5, ADAM17, ATP5F1A, VEGFD, FAN1, SEC14L5, POLR3H, EAF1, MIR4672, MAZ, MAGEA10, SUGT1, TMEM9, ENSG00000279356, CDC37,
ENSG00000226200, FAR1, FGD4, P2RY1, NDUFA12, KANSL1L, ENSG00000253549, ENSG00000257195, SNORD38B, NPRL2, ENSG00000253567, ARAF, POLR2J2-UPK3BL1, KAT6B, ENSG00000279063, NAXD-AS1, PRKRIP1, RN7SL480P, ACHE, TUBB8P1, SNORD46, ENSG00000233581, FAM171A2, RPUSD2, REPIN1-AS1,
NCOR1, DMRTA1, AKNAD1, GLCE, NXPH1, HIF3A, N4BP2, PDE4DIP, ZNF585A, FIGNL1, LOXL2, TAF7, LINC03235, COX18, PPP3CB, PACSIN1, PRDM2, AC092338.1, PGM5P2, SLC7A6OS, ENSG00000119812, EN2, LOC791091, ENSG00000272657, AC083843.2,
URI1, GADD45A, IGSF3, UBXN7-AS1, BRSK1, LOC101929178, ST6GALNAC5, PTGER1, ENSG00000255254, PRUNE1, UBXN4, AC092794.2, BRMS1L, PPP3CA, ENSG00000227706, MYO10, AL445307.1, SLC25A22, EIF1AX, C1QL1, GCHFR, AL133387.2, MKX, SOX9, GPR39,
HEXIM1, CYCS, TSPAN11, ENSG00000241622, MPND, PBDC1, STX6, AL513218.1, MTA1-DT, NUDT1, ENSG00000267278, ENSG00000235379, ZER1, ADAM7-AS2, RN7SKP248, SLC24A3, AL022311.1, BAIAP2-DT, ASCL5, RFX5-AS1, AC024619.1, ENSG00000180385, PRSS12, STX3, RNPS1,
AC017100.1, BIVM, EEF1AKMT2, ISLR, ATP2A2, PFAS, RASIP1, HPS4, RNY3, ASPNAT, NME2, DCAF6, LRRC3-DT, LINC02596, DDX46, TIMP1, CPNE1, NIPA2, ENSG00000169075, ZBED8, ENSG00000265401, FAM222B, RPL17P3, RPL9, RNU7-8P,
PUS3, JAKMIP1, INTS8, ZNF317, QSOX2, MRPS18A, RIOX1, NPR1, LRRC57, NOL12, POLR1H, ATP5MF-PTCD1, ZNF793-AS1, TBCC, NMT1, OGFOD3, YKT6, RNU6-951P, MIR4717, TRAV3, SEMA3A, WDR5B, MESD, STEAP1, ENSG00000227438,
TRIT1, TMA7, ARLN, LINC02404, PRND, N4BP3, ATRNL1, ENSG00000259786, MIR3678, LOC124900414, LINC01861, LINC00958, STAT5A, MKNK1, RN7SL346P, KLHL6, TMEM263, ENSG00000248924, AC092069.1, WTIP, TARS1, SEPTIN9-DT, RUSC2, CEP104, SERTAD3-AS1,
CSF3R, ERMAP, ENSG00000273998, ANKRD16, HEIH, AC009487.3, ENSG00000227176, FMR1-AS1, AC125603.1, CCDC178, CEP78, ODC1, FRRS1, ERO1B, TMEM63B, PPP6R1, ENSG00000255198, ENSG00000272273, KDM4C, IARS1, AL034548.1, PICALM, CPVL-AS2, RAB10, P2RX1,
ENSG00000227543, RETREG3, ENSG00000267140, ELMOD3, EFNB1, SESN1, TEX55, RELT, ANKS3, ENSG00000232809, ENSG00000204060, CCNH, SMYD5, ENSG00000267852, VEZF1, ENSG00000261620, ENSG00000261831, ITGA8, FRAT1, MIR3661, MTHFD1, C15orf61, ASB1, ENSG00000250339, CHRM3-AS2,
SLC6A17-AS1, RPUSD4, ZNF100, TXNDC11, TSC1, SLC45A4-AS1, KRTAP5-AS1, LINC01970, ENSG00000267760, AL355483.2, NEDD4, NEU3, PLBD2, ALDH4A1, CFAP184, BAD, LINC01300, TMEM183A, SNORD66, PTGFRN, ENSG00000238058, AC073655.2, VPS13A, ENSG00000255308, BLVRB,
AUP1, ADIPOR1, GBF1, CCT6A, SLC22A8, ATF7IP, DPH7, AC025283.2, ENSG00000237887, LOC102723701, LINC01194, DUSP7, STX8, SLC66A2, EPB41L4B, RPS14P10, KCNC3, TM9SF4, LOC101927993, SCN8A, AC051649.1, TOMM7, HMGB1P50, NDUFA6-DT, TMEM248,
MEX3B, ZC3H7B, GSTM2, REEP5, SNORA9, ATP5PD, ENSG00000280426, SLC35A3, SLC20A1, ARPP21, FBXO28, PPP1R10, SNX30, CACFD1, GPANK1, GPATCH2, UBE2D4, LCN2, AC016542.1, RPS15AP11, SNORA22, LINC02028, AL445183.1, SNTB1, MAPK11,
FSBP, SMPD4BP, HIGD2B, RBM39, RNF144B, LINC01011, LPP-AS2, ENSG00000279198, GRK3, RNU2-24P, CCDC70, ZNF491, NRSN2-AS1, USP24, RPS21, ZNF597, PDGFRB, CSRP1, TG, DHDH, PRKCA, SYAP1, DHRS12, RAN, RN7SKP197,
ZNF524, ZNF512, RALGPS2, EEA1, PTGR1, BMP6, CADM3, PIK3CA-DT, WDR91, BRIP1, IDH1-AS1, HSD11B2, ENSG00000225938, CLN3, AC074011.1, TDRKH-AS1, RHBDF2, HEY2-AS1, ENSG00000215067, MSH6, ENSG00000280215, PSMB1, ATRAID, COX6C, POLB,
MAP3K2-DT, GALE, TAB2, CCNF, EIF2S1, SHCBP1, SNORD99, ENSG00000228814, GPS2, NPM1P23, ENSG00000238048, LINC02983, ENSG00000183432, ENSG00000203441, USP43, RSAD2, ZNF449, RNU6-89P, RPS11, GORAB-AS1, AKR1E2, AC126407.1, ENSG00000229582, TMEM234, PGM3,
CASC18, HECTD1, MOV10, ENSG00000272617, FEM1B, ENSG00000253125, NSDHL, ENO4, ARL5AP3, ELAPOR1, LPAR5, HM13-IT1, SLC25A24, UMPS, MARCHF4, CRYZL1, NUFIP1, PMS2P4, APEH, NCAM1, GSTP1, GRIN2A, CARHSP1, ENSG00000258038, PIK3CD-AS2,
HDAC11, AC015674.1, KIFBP, ERRFI1, STX10, FMN1, ZNF709, ATPAF2, MIR3622B, SRRM2, ATP11B, ZNF570, AF111169.1, ENSG00000262583, BAG4, CHRNA1, TMEM263-DT, ABITRAM, ATP5ME, CYB561, UNC5B, RASSF10, LOC124904631, DCAF13, GPAM,
NDRG1, COPS8, GOLGA7, SNU13, PECR, STX18, EHBP1L1, NIP7, CILP, ENSG00000277072, ARHGEF38, ENSG00000233643, NAP1L4, UTP15, EXOC2, TP53INP2, MIR4259, AC090115.1, ENO1-AS1, ENSG00000272921, STAG1-DT, DLX2-DT, CR1L, ANKRD36BP2, GTF3C3,
FAM86FP, NRP2, SLC36A1, RNU6-1214P, LTF, NKX6-1, LINC03014, PDIA5, ENSG00000223282, SNORA40, ENSG00000266117, INTS6, EIF2B1, LOC107985532, ZNF326, AL163974.1, NKAPP1, NCOA5, CCNC, NUP188, AC063976.1, ENSG00000270607, SNORD22, PDE3A, LRRC36,
ENSG00000259164, STK32B, TMEM92-AS1, EZH1, CSPG4P13, TTC23L-AS1, TOMM40L, TMEM123-DT, ENSG00000204584, AL645939.4, VARS2, LINC02274, ZNF433-AS1, ENSG00000259275, HLA-L, GADD45B, MPDU1, DCTN5, KLHL30, TMEM14B-DT, HAPLN2, LINC00689, EXTL2, PHIP, BRINP3-DT,
MTCO1P45, LINC01837, FGF5, RN7SL178P, ZBTB6, GSX2, NPAT, SLC1A2, ENSG00000267125, IL17RC, AP001619.1, ENSG00000264187, CELF4, ARGLU1, ENSG00000259637, BTBD19, GLTP, ENSG00000237373, ENSG00000277755, STX12, SH2D2A, ENSG00000275645, VPS37A, ENSG00000234832, GNA15-DT,
CALM2, TRAJ27, HDAC10, AC010735.2, ENSG00000260669, PIGQ, CHST12, XYLB, ENSG00000247735, VPS13B, ENSG00000178082, DUSP8, ANKS1B, POLR3B, GAS2, SMG7-AS1, KLK8, STMN1, AC098934.4, KIAA1614-AS1, ENSG00000254789, ENSG00000272524, ZNF706, UCP2, Z93930.3,
PLCL1, FCHO2, LAPTM4A, G2E3, DAB1, FAHD2B, AL161757.2, DDB2, AGPAT5, ZNF212, PCDH10, TRPC4AP, AC006116.7, CDCP2, C12orf60, STON1, DIP2B, MIR513A2, WDR38, ENSG00000267422, LGALS4, SLC25A12, ENSG00000283304, CCDC78, NAMPT,
SNORD82, BX284668.6, ATP6V1G1, C17orf75, AFMID, PSEN2, MLF1, CAPN13, ZFAND2B, SLC5A6, MIR1207, ZNF730, UBE3A, MPV17L2, GFY, GSTCD, GPC1, UBE2D3, ENSG00000226864, MYCBP2, DYRK1A, DNAJC28, PLIN2, HAGLR, CFAP45,
ST6GALNAC3, MIR6816, USP14, SCAMP4, C20orf141, MCTP1, ENSG00000269516, SCMH1-DT, HMX2, CHMP4C, RPP30, FAM219B, ENSG00000267299, ATP11C, VPS53, ENSG00000271222, AF213884.3, ZNF816, SEPTIN1, CEP41, PPP4R3B-DT, CEP83-DT, PPFIBP2, PXDN, KCNU1,
ENSG00000237054, MIR5588, UBQLN1, CNBD2, ZNF710, CPM, SNX22, INO80, OSBP, BCCIP, VSNL1, ENSG00000132832, AC092810.3, CERS5, KIAA0586, UBE2V2, PPARA, AL049780.2, C1QL4, KLHL8, AC005972.1, RNU7-185P, ENSG00000280387, NT5M, ENSG00000280247,
MTND4LP22, ALG10B, RNASEL, ENSG00000120709, LINC00642, RNU6-223P, AC026803.1, MCM3, AC135782.3, NOTCH2NLA, DHRS4, ENSG00000282827, PSMA3, TNC, LINC01526, MIR4803, ENSG00000265690, GNB1, MSH2, AC124312.5, SEZ6, UBAP1L, AL161891.1, ENSG00000258101, MNMIP1,
POR, AL049833.2, ENSG00000282682, IL6ST, SDHB, FIRRE, DEF6, ARFGEF2, ST3GAL2, ENSG00000235677, AC074135.1, RBKS, LINC02608, AL137796.1, RDH10-AS1, ENSG00000253105, BCAM, BOLA1, LINC02688, GRK5, SMAD5, BASP1-AS1, GLDN, GNG7, ST3GAL1,
ENSG00000255292, FBXO45, TLE1, AMBRA1, DPY19L1, PILRB, DNAJC3-DT, ZNF20, GINS2, C10orf143, LOC101928014, CREB1, GTPBP6, H2BC14, CDH22, ENSG00000245156, IFT54, EPRS1, USP39, AIFM2, TAC3, LRRN1, KRT18P67, AC074286.1, AQP1,
CYP1B1-AS1, RN7SKP92, CAMTA2, XPR1, GNAI3, EEF1A1P25, MRPL15, ADAMTS13, RNGTT, TTC39C, ENSG00000251011, PTRH1, LDLR, AL162574.1, ENSG00000232624, RPL36AP37, ENSG00000253777, RPL23AP5, SYCE1L, CD99P1, MDFIC, DST, DAZAP1, CDH2, ZNF408,
SUN1, OXNAD1, LIF, AC008875.1, PKD1P6, RNU5E-6P, CDC14A, DNAH2, DNAJB5-DT, RASSF3, CNOT4, RAD18, UPP2-IT1, AP001269.4, ENSG00000236021, ALDH16A1, INAFM1, ROPN1L, BTBD1, ENSG00000234688, SHC2, SYNJ2BP-COX16, MPZL1, RNU6-289P, TET1,
AC108002.1, NADSYN1, IGFLR1, ZNF189, DKKL1, AC244517.11, ENSG00000230415, FAM124A, EIF4G3, IFT25, GLUD2, ADM, AL353740.1, MYNN, SNHG21, ENSG00000225742, ZFHX4, DMBT1L1, NORAD, HBQ1, ZSCAN16-AS1, SYNGR3, C12orf76, ENSG00000250068, MLH1,
ENSG00000229539, NPC1, MRPS28, DPY19L4, LIFR-AS1, ENSG00000255121, AC006435.3, RFPL4AP4, DDX19B, LINC00397, SH2D7, ENSG00000259562, AL392183.1, DPP4, HTR1A, DCAF10, AC016773.1, AC068205.2, FBXW2, SLC7A2-IT1, SLC38A4-AS1, ANKRD37, LINC01016, CRIPT, PRMT9,
ENSG00000216775, PWWP3A, UBXN1, TECPR2, GOLT1A, LHX6, CTU1, SLC29A1, RNU6-97P, ZNF385B, DARS2, SLC1A4, ACRBP, ENSG00000279767, MT-TN, PCDH19, H2AC6, SLC6A3, MYL6, NAGPA-AS1, SMARCAL1, FOXF2, KCNK2, IL13RA2, CEBPB,
TOB1-AS1, LRRC75A, ECM1, CEP44, AC097534.1, AC008147.2, NR2F2-AS1, RPLP1P13, RN7SL329P, AC125611.3, CCDC15, ENSG00000259712, SNORD14D, CORO2A, FUZ, ENSG00000137843, TRIB3, MIR1303, ENSG00000258655, CCDC186, ENSG00000237753, CNOT1, TENT4B, COA3, RN7SL688P,
LINC02572, SCRN1, ENSG00000282836, IP6K2, PPIP5K2, TCEANC2, FZD9, PI4K2A, RPS20P28, TRIM32, ENSG00000279572, ENSG00000256377, SCPEP1, ENSG00000171570, MTND4P10, NUCB1-AS1, CDS1, SYCP1, MRPS18B, ENSG00000246250, BRAP, COX6CP14, SLC16A3, ENSG00000255819, F11R,
ASB14, NUDT13, ECD, PPID, RBMX, ITPKA, S100PBP, ENSG00000276718, ENSG00000256514, RB1CC1, ENSG00000250432, MIR378A, OR1AB1P, ZFX-AS1, UBL7, PEAK1, AF106564.1, ANXA6, NFIB, AC011396.1, LANCL2, YTHDC2, UBE2J1, SMC2, DHX36,
MTNAP1, UQCRH, RBFA, FBXO22, TRAPPC2, AC131009.3, RGS2, RNU7-14P, CHM, PRDM15, FMNL1, RNF4, MIR618, CLP1, MED31, TRGV5P, ENSG00000236797, EEPD1, ELAVL2, SOX13, AC005625.1, LRRC42, SLC25A42, GOLGA8B, EDRF1,
TNS2, GLI3, EEF1DP7, LYPLA2, SHMT1, CNNM3, AC018730.1, CAPN2, AL392086.1, TRIM28, ENSG00000280440, KCTD11, IFIT5, SERPING1, TPGS1, ENSG00000257512, EFHD2, CATSPERD, CEP83, NLRX1, LINC01923, HNRNPA0, PSD3, KLHDC2, PSENEN,
PAQR3, ACAD9, GTPBP1, ASAP2, LNCMB2, STEAP2, PSTPIP1, C3orf52, PDPN, Z82214.1, NEURL4, C19orf38, AC137834.2, LINC01962, ENSG00000279164, MATN2, LOC100533997, SNORD12B, NCKAP1L, GPRASP2, ZNF148, CERS4, CNTFR-AS1, ENSG00000283273, RPL5,
EXOC3L1, RNA5SP304, POU3F2, SEC31A, NEUROG1, ITGA4, AP001107.5, DTWD1, NOTCH1, LINC01600, APOC1, IFIT1, CDH1, LOC107986277, IFI27L1, OPN1SW, ZNF444, AC007687.1, SMIM10L2B, SPTSSA, LINC01362, OSTF1, PGGHG, SERTAD2, MT-TY,
WDR90, NFKBIB, LRP1B, NME6, C11orf71, AC015726.2, PDCD4, AP006545.1, LINC00856, KIF21B, DLGAP5, TSC2, ADAMTS1, AC008763.1, COL4A1, LPGAT1-AS1, PROM1, ENSG00000218537, DYRK1B, DTWD2, LGALS8, SLC60A1, MRRF, FTO, R3HCC1L,
STARD6, AC023762.1, FBXW4, WBP4, ENSG00000275198, AC069213.1, MT-CO1, FAM184A, PQBP1, ENSG00000272853, STIL, AC008063.2, ZBTB34, NHERF2, PIK3C3, SNRPA1-DT, ENSG00000215878, P2RX4, ALG6, AL391262.1, RNGTTP1, CACNA1G, SELENOM, CHFR, KDM7A,
RRP9, DDX11-AS1, SLCO2B1, EXOC3L2, MIR148B, SCD5, CCDC12, RRS1, ZKSCAN3, AL035458.2, VAT1L, IQGAP2, AURKAIP1, ATP6V0D1-DT, SYNGR1, CD9, FRMD4A, DDIAS, ID1, CYTH1, ENSG00000279791, BNIP2, NDUFB4P12, ENSG00000236617, PDE3B,
ZNF426, SHC1, LINC01968, GOLGA2, AC011731.1, DET1, MMP14, ENSG00000235424, LRCH4, XBP1, PAF1, FGF14-AS2, FLYWCH1, HSPB1, SNORD21, FKBP1A, MRPL41, ELP3, SNRNP48, KIF14, ENSG00000243498, CTDNEP1, RPLP1, ENSG00000224321, SQSTM1,
LOC100420083, PFKFB3-AS1, RPL3L, RAB7A, LOC100418961, AL445423.1, C6orf89, ENSG00000230021, EIF3J, LNCOG, ENSG00000230807, ZNF878, DOT1L, CA8, PPP2R5D, ACTRT3, ANO8, FTOP1, AP005264.1, CLIP3, RAB35, AC004584.1, EWSR1, NFAT5, ENSG00000270673,
ABCF2, MRPL48, TBC1D8B, KIF7, ZNF285, ZNF436, ACSF3, HLTF, DAB2, VIPR1, DDX19A, VWC2L, KANSL1-AS1, ENSG00000233118, POGLUT1, CRK, LNPEP, TRUB2, CDC50B, USP44, HS6ST1, MAFB, BID, IL10, EXOC7,
NCK1, ENSG00000280453, MED17, AC091152.2, AC127496.5, FBLN5, AL139246.5, ENSG00000226330, ZNF649, DPAGT1, ATP5MC3, EPN1, ZNF106, AC012615.1, NGFR-AS1, ARMC10, ENSG00000172974, LIPE, SSNA1, AC008738.5, ENSG00000270876, DGLUCY, ENSG00000248647, MAGEH1, FGD1,
STXBP3, ATOSA, TNFRSF10B-AS1, AC239868.3, THADA, ENSG00000246263, ACSM1, AC008635.1, CRYBG1, MAP2K3, SNORD33, NRGN, MEX3D, LIN7B, ENSG00000274823, CREB3L4, ENSG00000213212, CASP9, ENSG00000258285, WASF3, DUSP2, SLC23A2, ZDHHC23, FEZ2, GATM,
C16orf86, SNORA74C-1, AC002470.1, NPPB, TMEM185A, SNORA18, NOP9, DNLZ, ENSG00000266933, ZNF799, ENSG00000231937, POLR2J4, MIR8089, UGCG, ENSG00000270316, SPON1, SNRPA, CCN2, ST6GALNAC4, ARVCF, NDUFV2, HIVEP1, MIR4521, ZBED11, PLOD2,
ACAT1, ZNF280D, ZNF701, ELK3, AC000035.1, TTC23, LINC01353, SASH1, GNL3L, FAM151A, BEST3, RC3H1, MR1, ID2-AS1, AC109597.2, MTND5P11, FAM76A, ENSG00000201581, CD83, PRDM4-AS1, AL157392.4, AC100847.1, TTC36-AS1, RDXP3, KREMEN2,
ZNF761, DDX3X, MTG1, ADAMTS17, MIR3147HG, CFB, COX5B, CADPS2, MTTP, MPDU1-AS1, LOC105369147, LRR1, AATBC, AC133480.1, PIP5K1C, FGFBP2, SLC31A2, NALF1, FAM50A, RPL34P18, SBF2, ONECUT2, LOC105370061, BAHD1, CNNM4,
DNAJC25, ZNF844, AC116021.1, RPSAP36, HEATR6, SMAGP, EXO1, MED13L, KCTD3, TIMM9, AC104118.1, LHFPL3, FLVCR2, ENSG00000229407, SNX15, EID1, TXNRD2, ENSG00000274269, GPC5-AS1, MSN, CNTNAP5, GPD1L, CHST3, SOCS2, ENSG00000228782,
AP3M2, HAUS3, DCUN1D5, USH2A, EBP, MTAP, ENSG00000215447, GCLM, LOC105371430, ZNF341-AS1, AC099524.1, MIR25, AC137590.2, ALDH1A2, AP000547.3, DDX51, BLM, SPRYD4, AVL9, ENSG00000278077, RN7SKP175, ZNF223, ING3, APBA3, LINC01844,
ZBTB41, UBE2R2, KRT27, TNFRSF1A, CEACAM7, NUAK2, CCDC141, RPL7AP34, TSHR, XNDC1N, MIGA1, USP38-DT, SH2D3A, SLC39A6, SLC25A38, NOCT, CDC23, FANK1, RPRD1A, ENSG00000259867, RN7SL338P, DNAJB6
